NCC-LMS1-C1
Homo sapiens, Enrichr library DepMap CRISPR GeneDependency CellLines 2023

Set type: genes whose CRISPR knockout reduces the fitness of a cancer cell line
Resource: https://depmap.org/

Genes (220):
ADAM11, ADH5, AGAP9, ALG10B, ALX3, ANKS6, APEX2, AQP7, ARHGAP11A, ARTN, ASIC1, ASPM, ATAD5, ATMIN, ATP23, ATP5MC2, ATP5PO, ATXN10, BARD1, BCDIN3D, BRAT1, BRCA1, C18ORF21, C9orf78, CACNB3,
CAD, CBLL1, CD2BP2, CDC25B, CDCA3, CDK2AP1, CDS2, CHCHD5, CHD8, CIRSR, CMC1, CNN2, COIL, COXFA4, CTDNEP1, CUL2, CWC25, CXCL1, DCTN1, DDA1, DDN, DDX17, DEPDC1, DHODH, DLST,
DMRTA2, DSTN, DUXA, EAF1, EEFSEC, EIF5B, ENPP7, EPN3, EXT2, EXTL3, FAAH, FAAP100, FAAP24, FAM171A2, FAM25A, FANCM, FERMT2, FGFR1, FIS1, FZR1, GABARAP, GMNN, GPAT2, GPR137, GSDMA,
GUCA2A, H2AC25, H2AC7, HAP1, HAPSTR1, HEXIM1, HMGN1, HNRNPA1, HNRNPA1L2, IDH3A, IMMT, INS, INTS13, INTS14, INTS15, IPPK, ITGAV, ITGB5, JAZF1, JUN, KATNB1, KDSR, KIF18B, KIFC1, KLHL11,
KMT2D, KPNA4, KRABD5, KRT18, LARP4, LARP7, LCE1B, LIAS, LMNA, LRRC37A2, LSM12, MALL, MAP3K11, MARCHF5, MATR3, MED7, MRE11, MRPS27, MUS81, MYO1H, MZT2A, NACA2, NAMPT, NDUFA13, NFE2L3,
NMNAT1, NOS1AP, NSMCE1, NSMCE2, NUP35, NUP58, NUTM2A, OR10C1, OR4D9, PC, PDCL3, PDK2, PIMREG, PNISR, POM121, POTEF, PPARGC1B, PRKAR1A, PTK2, PTP4A1, PTTG1, RANBP1, RBM10, RCOR2, RELA,
RFWD3, RGPD4, RIF1, RNF168, RPP25L, RSAD1, SAMHD1, SAP130, SCG5, SCYL1, SDHA, SDHAF2, SDHB, SEPHS2, SFTA2, SHLD1, SHLD2, SIVA1, SLC20A1, SLC25A19, SLC25A38, SLC25A5, SLC35B2, SLC3A2, SLC7A6,
SLX4, SMARCAL1, SNRNP48, SPTSSA, SYNCRIP, TACC3, TAF1D, TCF7, TEAD3, TEKT4, THOC6, THRAP3, TIGD3, TIMM17A, TIMM8A, TLN1, TMCO6, TMSB10, TNNT2, TOR2A, TRAPPC13, TSPYL5, UBE2H, UBE2S, UBIAD1,
UBR5, UFC1, UMPS, USP1, UXS1, VCL, VEZT, VPS52, VTI1B, WDR26, WDR48, WDR73, WWTR1, YTHDF2, ZNF273, ZNF468, ZNF511, ZNF593, ZNF705B, ZNF91
